Organism: Rattus norvegicus
Source: Rat Genome Database disease ontology annotations
Evidence codes: ISO sequence orthology

Genes annotated directly (1):
- Percc1 (proline and glutamate rich with coiled coil 1): ISO from OMIM; ISO from ClinVar PMID:25741868

Disease: Diarrhea 11
Identifier: DOID:9002198
Synonyms: congenital malabsorptive diarrhea 11; DIAR11; IDIS; intractable diarrhea of infancy syndrome
Parent terms: is a Infantile Diarrhea
